Organism: Homo sapiens
Source: Enrichr library Enrichr Submissions TF-Gene Coocurrence
Set type: genes that most often occur with a transcription factor in gene lists submitted by users
Resource: http://amp.pharm.mssm.edu/Enrichr

Genes (299):
ABCA1, ABCB1, ABLIM1, ABTB3, ADAM12, ADAM19, ADGRG1, ADM, AFF3, AHNAK, AKAP12, ALCAM, ALDH1A3, AMIGO2, ANK1, ANXA1, ARID5B, ARL4C, ASS1, ATF3, ATP1B1, ATP2B4, AURKB, AUTS2, AXL,
BACH2, BASP1, BCAR3, BCAT1, BHLHE40, BMP2, BTG2, CACNA1A, CADM1, CADPS2, CAMK2N1, CAV1, CCL2, CCN1, CCN2, CCND1, CCND2, CD44, CD82, CD83, CD9, CDH13, CDH4, CDKN1A, CDKN1C,
CEBPB, CEBPD, CELF2, CELSR1, CHD6, CHST11, CHST15, CHST2, CITED2, CLU, COL18A1, COL1A1, COL4A1, COL4A2, COL5A1, CORO2B, CPA4, CRISPLD2, CSTB, CTHRC1, CXCL10, CXCR4, CXXC5, CYP1B1, DDIT4,
DDR2, DHRS3, DLC1, DNER, DPYSL2, DUSP1, DUSP4, DUSP5, DUSP6, EBF1, EDNRB, EEF1A2, EFNB2, EGFR, EGLN3, EGR1, EGR2, EMP1, ENC1, EPAS1, EPHA2, EPHA4, ERRFI1, ETS1, ETV5,
F2R, F3, FABP5, FAM20C, FANCA, FGFR1, FHL2, FHOD3, FLNB, FN1, FOS, FOSB, FOSL2, FSCN1, FST, FYN, G0S2, GADD45B, GAS6, GAS7, GBP2, GDF15, GEM, GJA1, GNG2,
GPAT3, HDAC9, HECA, HHAT, HIVEP3, HMOX1, HOOK1, HOOK2, HPCAL1, HTRA1, ICAM1, ID1, ID2, ID3, IER3, IFI44, IFIT3, IFITM1, IGFBP2, IGFBP3, IGFBP4, IGFBP5, IGFBP6, IRS2, ITGA6,
ITM2C, JUN, JUNB, KCNMA1, KCTD12, KIT, KITLG, KLF2, KLF4, LAMC2, LEF1, LGALS1, LGALSL, LMO2, LOXL2, LPAR1, LPL, LRIG1, MAF, MAFB, MAP1B, MARCKS, MEF2C, MGLL, MICAL2,
MKI67, MLF2, MRTFA, MT2A, MTSS1, MYC, MYOF, NAV2, NCALD, NCOA3, NDRG1, NELL2, NFIA, NIBAN1, NPAS2, NPTX2, NR4A1, NR4A2, NRCAM, NREP, NRG1, NRP1, NRP2, NT5E, NUAK1,
OSER1, PCDHB16, PDE4B, PHLDA1, PIGU, PKN1, PLAC8, PLAU, PLPP3, PLXNA2, PLXNC1, PMAIP1, PMEPA1, PODXL, POLR1G, PPP1R16B, PRDM1, PREX1, PRG2, PRICKLE1, PRNP, PRSS23, PSAT1, PTGS1, PTGS2,
PTP4A3, PTPRE, PXDN, RAB31, RAC2, RAI14, RCAN2, RGS16, RGS2, RHOB, RRM2, S100A4, SDC4, SERPINB8, SERPINE1, SERPINE2, SETBP1, SGK1, SH3PXD2A, SHISA2, SLC7A5, SLCO4A1, SLIT2, SMAD3, SMIM29,
SOCS2, SOCS3, SORCS2, SORL1, SOX4, SOX9, SPOCK1, SPP1, SPRY1, SPRY2, ST3GAL1, ST8SIA4, STC2, SULF2, SYNM, SYTL2, TCF4, TENT5C, TGFB2, TGFBI, TGFBR2, TGFBR3, TGM2, THBS1, TIAM1,
TIMP2, TIMP3, TINAGL1, TMEM158, TNC, TNFAIP3, TNFRSF21, TNS3, TOX, TPM1, TRAF3, TRIB1, TRIB2, TSPAN18, TSPAN5, TXNIP, UBASH3B, VCAN, VEGFA, VIM, VSIG2, WNT5A, ZBTB16, ZFP36L1

Gene set: TOX2
